# oxidized purine DNA binding

Organism: Drosophila melanogaster
Source: Gene Ontology annotations
Aspect: molecular function
Evidence codes: IDA direct assay

Binding to a DNA region containing an oxidized purine residue.

Genes annotated directly (1):
- RpS3 (Ribosomal protein S3): enables, IDA PMID:14706345

Identifier: GO:0032357
Synonyms: oxidised purine DNA binding; oxidized purine base DNA binding; oxidized purine nucleobase DNA binding
Parent terms: is a oxidized DNA binding
